Disease: Isolated Growth Hormone Deficiency, Partial
Species: Rattus norvegicus
Database: Rat Genome Database disease ontology annotations
Identifier: DOID:9006324
Synonyms: GHDP; GHSR-related condition; short stature due to growth hormone secretagogue receptor deficiency
Parent terms: is a isolated growth hormone deficiency
Evidence codes: ISO sequence orthology

Genes annotated directly (2):
- Ghr (growth hormone receptor): ISO from ClinVar PMID:11502828
- Ghsr (growth hormone secretagogue receptor): ISO from OMIM; ISO from ClinVar PMID:14715843
